O'nyong-nyong virus nonstructural protein P2
Homo sapiens, Enrichr library Virus-Host PPI P-HIPSTer 2020

Set type: human proteins that interact, or are predicted to interact, with a virus or viral protein
Resource: http://phipster.org/

Genes (12):
YWHAZ, YWHAE, PFAS, YWHAB, SFN, ELAVL1, YWHAQ, BRCA1, YWHAG, YWHAH, GRB2, ITGA4
